Organism: Rattus norvegicus
Source: Gene Ontology annotations
Aspect: biological process
Evidence codes: IBA biological aspect of ancestor; IDA direct assay; IEA electronic annotation; ISO sequence orthology; TAS traceable author statement

Genes annotated directly (11):
- Nt5c1b (5'-nucleotidase, cytosolic IB): involved in, IDA PMID:12675911; IBA
- Nt5e (5' nucleotidase, ecto): involved in, IDA PMID:12675911
- Nt5c2 (5'-nucleotidase, cytosolic II): involved in, IDA PMID:12675911
- Ptgdr (prostaglandin D2 receptor): acts upstream of or within, ISO
- Adk: involved in, IDA PMID:12675911
- Ptgdrl1 (prostaglandin D2 receptor-like 1): acts upstream of or within, ISO
- Acp3 (acid phosphatase 3): involved in, IEA; ISO
- Bloc1s6 (biogenesis of lysosomal organelles complex 1 subunit 6): involved in, IEA
- Nt5c1a (5'-nucleotidase, cytosolic IA): involved in, IDA PMID:12675911; IBA
- Nt5c3a (5'-nucleotidase, cytosolic IIIA): involved in, IDA PMID:12675911
- Ada: involved in, TAS PMID:11038259; IDA PMID:12675911; IDA PMID:3746429; IDA PMID:4462574; 2 more

Further genes annotated to more specific terms (3):
Xdh, Urah, Urad

GO term: adenosine metabolic process
The chemical reactions and pathways involving adenosine, adenine riboside, a ribonucleoside found widely distributed in cells of every type as the free nucleoside and in combination in nucleic acids and various nucleoside coenzymes.
Identifier: GO:0046085
Synonyms: adenosine metabolism
Parent terms: is a purine ribonucleoside metabolic process
Child terms with annotated genes: adenosine catabolic process (4); adenosine biosynthetic process (1)
